# Familial hemophagocytic lymphohistiocytosis ORPHA:540

Organism: Homo sapiens
Source: Enrichr library Orphanet Augmented 2021
Set type: genes associated with a disease
Resource: http://www.orphadata.org/

Genes (104):
- ACAP1 (ArfGAP with coiled-coil, ankyrin repeat and PH domains 1)
- ADAM8 (ADAM metallopeptidase domain 8)
- ALOX5AP (arachidonate 5-lipoxygenase activating protein)
- APOBR (apolipoprotein B receptor)
- ARHGAP25 (Rho GTPase activating protein 25)
- ARHGAP27 (Rho GTPase activating protein 27)
- ARHGAP30 (Rho GTPase activating protein 30)
- ARHGAP45 (Rho GTPase activating protein 45)
- ARHGAP9 (Rho GTPase activating protein 9)
- ARHGDIB (Rho GDP dissociation inhibitor beta)
- BATF (basic leucine zipper ATF-like transcription factor)
- BIN2 (bridging integrator 2)
- C11orf21 (chromosome 11 open reading frame 21)
- CCDC88B (coiled-coil and HOOK domain protein 88B)
- CD2 (CD2 molecule)
- CD244 (CD244 molecule)
- CD300A (CD300a molecule)
- CD37 (CD37 molecule)
- CD3E (CD3 epsilon subunit of T-cell receptor complex)
- CD48 (CD48 molecule)
- CD52 (CD52 molecule)
- CD53 (CD53 molecule)
- CEACAM21 (CEA cell adhesion molecule 21)
- CORO1A (coronin 1A)
- CST7 (cystatin F)
- CTSW (cathepsin W)
- CYTH4 (cytohesin 4)
- CYTIP (cytohesin 1 interacting protein)
- DAPP1 (dual adaptor of phosphotyrosine and 3-phosphoinositides 1)
- DEF6 (DEF6 guanine nucleotide exchange factor)
- DENND1C (DENN domain containing 1C)
- DOK2 (docking protein 2)
- DPEP2 (dipeptidase 2)
- FCMR (Fc mu receptor)
- FERMT3 (FERM domain containing kindlin 3)
- FGD3 (FYVE, RhoGEF and PH domain containing 3)
- FGR (FGR proto-oncogene, Src family tyrosine kinase)
- FMNL1 (formin like 1)
- GBP5 (guanylate binding protein 5)
- GMFG (glia maturation factor gamma)
- GNLY (granulysin)
- GPR132 (G protein-coupled receptor 132)
- GPSM3 (G protein signaling modulator 3)
- GZMB (granzyme B)
- GZMH (granzyme H)
- HCLS1 (hematopoietic cell-specific Lyn substrate 1)
- HCST (hematopoietic cell signal transducer)
- HSH2D (hematopoietic SH2 domain containing)
- ICAM3 (intercellular adhesion molecule 3)
- IL10RA (interleukin 10 receptor subunit alpha)
- IL18RAP (interleukin 18 receptor accessory protein)
- IL2RG (interleukin 2 receptor subunit gamma)
- IRF1 (interferon regulatory factor 1)
- ITGAL (integrin subunit alpha L)
- ITGAM (integrin subunit alpha M)
- ITGB2 (integrin subunit beta 2)
- ITGB7 (integrin subunit beta 7)
- JAML (junction adhesion molecule like)
- LAPTM5 (lysosomal protein transmembrane 5)
- LCP2 (lymphocyte cytosolic protein 2)
- LSP1 (lymphocyte specific protein 1)
- LTB (lymphotoxin beta)
- MYO1F (myosin IF)
- MYO1G (myosin IG)
- NCF1 (neutrophil cytosolic factor 1)
- NCF1B (neutrophil cytosolic factor 1B (pseudogene))
- NCF1C (neutrophil cytosolic factor 1C (pseudogene))
- NCF2 (neutrophil cytosolic factor 2)
- NCF4 (neutrophil cytosolic factor 4)
- NCR3 (natural cytotoxicity triggering receptor 3)
- NKG7 (natural killer cell granule protein 7)
- P2RY10 (P2Y receptor family member 10)
- PARVG (parvin gamma)
- PIK3R5 (phosphoinositide-3-kinase regulatory subunit 5)
- PLEK (pleckstrin)
- PRF1 (perforin 1)
- PSTPIP1 (proline-serine-threonine phosphatase interacting protein 1)
- PTPN6 (protein tyrosine phosphatase non-receptor type 6)
- PTPN7 (protein tyrosine phosphatase non-receptor type 7)
- PTPRC (protein tyrosine phosphatase receptor type C)
- PTPRCAP (protein tyrosine phosphatase receptor type C associated protein)
- RAC2 (Rac family small GTPase 2)
- RASAL3 (RAS protein activator like 3)
- RASSF5 (Ras association domain family member 5)
- S1PR4 (sphingosine-1-phosphate receptor 4)
- SASH3 (SAM and SH3 domain containing 3)
- SELL (selectin L)
- SELPLG (selectin P ligand)
- SLAMF1 (signaling lymphocytic activation molecule family member 1)
- SNX20 (sorting nexin 20)
- STX11 (syntaxin 11)
- STXBP2 (syntaxin binding protein 2)
- TAGAP (T cell activation RhoGTPase activating protein)
- TBC1D10C (TBC1 domain family member 10C)
- TBX21 (T-box transcription factor 21)
- TIPE2 (TNF alpha induced protein 8 like 2)
- TMC8 (transmembrane channel like 8)
- TRAF3IP3 (TRAF3 interacting protein 3)
- TRBC1 (T cell receptor beta constant 1)
- UBASH3A (ubiquitin associated and SH3 domain containing A)
- UNC13D (unc-13 homolog D)
- VAV1 (vav guanine nucleotide exchange factor 1)
- VNN2 (vanin 2)
- WAS (WASP actin nucleation promoting factor)
